Organism: Schizosaccharomyces pombe
Source: Gene Ontology annotations
Aspect: biological process
Evidence codes: EXP inferred from experiment; IBA biological aspect of ancestor; IC inferred by curator; IDA direct assay; IEA electronic annotation; IMP mutant phenotype; ISO sequence orthology; NAS non-traceable author statement

Genes annotated directly (54):
- elc1 (elongin C): involved in, IC
- mcs2 (transcription factor TFIIH complex cyclin Mcs2): involved in, EXP PMID:10226032; IBA
- mcs6 (transcription factor TFIIH associated cyclin-dependent protein kinase Mcs6): involved in, IDA PMID:15182371; IBA
- med14 (mediator complex subunit Med14): involved in, IDA PMID:15182371
- med8 (RNA polymerase II mediator complex subunit Med8): involved in, IDA PMID:15182371; IBA
- mot1 (TATA-binding protein-associated factor Mot1): involved in, ISO
- pmh1 (transcription factor TFIIK complex ubiquitin-protein ligase E3 subunit, Pmh1): involved in, IC PMID:15829570; IBA
- pof4 (putative elongin-A Pof4): involved in, IC
- ptr8 (transcription factor TFIIH complex ERCC-3 subunit Ptr8): involved in, IDA PMID:15182371; IMP PMID:15937491; EXP PMID:8303296; IEA; 1 more
- rad15 (transcription factor TFIIH complex subunit Rad15): involved in, EXP PMID:8303296
- rox3 (mediator complex subunit Med19): involved in, IDA PMID:15182371; IBA
- rpb1 (DNA-directed RNA polymerase II subunit Rpb1): involved in, IDA PMID:15182371; NAS PMID:19458260; IEA
- rpb10 (DNA-directed RNA polymerase subunit Rpb10): involved in, IDA PMID:15182371; NAS PMID:19458260
- rpb11 (DNA-directed RNA polymerase II core subunit Rpb11): involved in, IDA PMID:15182371; NAS PMID:19458260
- rpb2 (DNA-directed RNA polymerase II subunit Rpb2): involved in, IDA PMID:15182371; NAS PMID:19458260; IBA; IEA
- rpb3 (DNA-directed RNA polymerase II core subunit Rpb3): involved in, NAS PMID:19458260
- rpb4 (DNA-directed RNA polymerase II subunit Rpb4): involved in, NAS PMID:19458260; IBA
- rpb5 (DNA-directed RNA polymerase subunit Rpb5): involved in, IDA PMID:15182371; NAS PMID:19458260; IEA
- rpb6 (DNA-directed RNA polymerase subunit Rpb6): involved in, NAS PMID:19458260
- rpb7 (DNA-directed RNA polymerase II subunit Rpb7): involved in, IDA PMID:15182371; NAS PMID:19458260; IBA
- rpb8 (DNA-directed RNA polymerase subunit Rpb8): involved in, NAS PMID:19458260
- rpb9 (DNA-directed RNA polymerase II core subunit Rpb9): involved in, NAS PMID:19458260; IBA
- rpc10 (DNA-directed RNA polymerase subunit Rpc10): involved in, NAS PMID:19458260
- srb4 (mediator complex subunit Med17): involved in, IDA PMID:15182371
- srb6 (mediator complex subunit Med22): involved in, IDA PMID:15182371
- ssl1 (transcription factor TFIIH complex subunit Ssl1): involved in, IDA PMID:15182371; EXP PMID:8303296; IBA; IEA
- sua7 (transcription factor TFIIB): involved in, IDA PMID:12359329; IDA PMID:15182371; EXP PMID:8303296
- taf1 (histone acetyltransferase Taf1): involved in, EXP PMID:8303296
- taf10 (SAGA complex/transcription factor TFIID complex subunit Taf10): involved in, EXP PMID:8303296; IBA
- taf11 (transcription factor TFIID complex subunit Taf11): involved in, EXP PMID:8303296; IEA
- taf12 (SAGA complex/transcription factor TFIID complex subunit A Taf12): involved in, EXP PMID:8303296
- taf13 (transcription factor TFIID complex subunit Taf13): involved in, EXP PMID:8303296; IEA
- taf2 (TATA-binding protein-associated factor Taf2): involved in, EXP PMID:8303296; IBA
- taf3 (transcription factor TFIID complex subunit Taf3): involved in, EXP PMID:8303296
- taf4 (transcription factor TFIID complex subunit Taf4): involved in, EXP PMID:8303296
- taf5: involved in, EXP PMID:8303296; IBA; IEA
- taf51: involved in, EXP PMID:8303296; IBA
- taf6 (TATA-binding protein-associated factor TAF6): involved in, EXP PMID:8303296; IEA
- taf7 (transcription factor TFIID complex subunit Taf7): involved in, EXP PMID:8303296; IEA
- taf8 (transcription factor TFIID complex subunit 8): involved in, EXP PMID:8303296
- taf9 (SAGA complex/transcription factor TFIID complex subunit Taf9): involved in, EXP PMID:8303296
- tbp1 (TATA-binding protein): involved in, IDA PMID:15182371; EXP PMID:8303296; IEA
- tfa1 (transcription factor TFIIE subunit Tfa1): involved in, IDA PMID:15182371; EXP PMID:8303296; IEA; IBA
- tfa2 (transcription factor TFIIE subunit Tfa2): involved in, IDA PMID:15182371; EXP PMID:8303296; IEA; IBA
- tfb1 (transcription factor TFIIH complex subunit Tfb1): involved in, IDA PMID:15182371; EXP PMID:8303296
- tfb2 (transcription factor TFIIH complex subunit Tfb2): involved in, IDA PMID:15182371; EXP PMID:8303296; IBA
- tfb4 (transcription factor TFIIH complex subunit Tfb4): involved in, EXP PMID:8303296; IBA
- tfb5 (transcription factor TFIIH complex subunit Tfb5): involved in, EXP PMID:8303296; IEA
- tfb6 (transcription factor TFIIH complex subunit Tfb6): involved in, IC
- tfg1 (transcription factor TFIIF complex alpha subunit Tfg1): involved in, IDA PMID:15182371; EXP PMID:8303296; IEA; IBA
- tfg2 (transcription factor TFIIF complex beta subunit Tfg2): involved in, IDA PMID:15182371; EXP PMID:8303296; IEA; IBA
- tfg3 (TFIID, TFIIF, Ino80, SWI/SNF, and NuA4 complex YEATS family subunit Tfg3): involved in, EXP PMID:15616156; EXP PMID:8303296
- toa1 (transcription factor TFIIA complex large subunit Toa1): involved in, IEA; ISO; IBA
- toa2 (transcription factor TFIIA complex small subunit toa2): involved in, IEA

Complexes and other annotated entities (1):
- DNA-directed RNA polymerase II complex: involved in, NAS PMID:19458260

Further genes annotated to more specific terms (88):
- clr6 (class 1 histone deacetylase Clr6)
- cph1 (Clr6 histone deacetylase-associated PHD protein-1 Cph1)
- swc3 (Swr1 complex histone chaperone module subunit Swc3)
- swr1 (Swr1 complex histone chaperone module subunit, SNF2 family ATP-dependent chromatin remodeller Swr1)
- ncb2 (transcription corepressor)
- swc2 (Swr1 complex histone chaperone module subunit Swc2)
- ssr1 (SWI/SNF and RSC complex subunit Ssr1)
- arp6 (Swr1 actin-like protein Arp6)
- hrp3 (CHD family chromatin remodeller Hrp3)
- iec3 (Ino80 complex subunit Iec3)
- laf2 (Clr6-associated factor 2 Laf2)
- pst2 (Clr6 histone deacetylase complex subunit Pst2)
- swd3 (Set1C complex WD repeat protein Swd3)
- snf5 (SWI/SNF complex subunit Snf5)
- ada2 (SAGA complex subunit Ada2)
- rsc9 (RSC complex subunit Rsc9)
- shg1 (Set1C complex subunit Shg1)
- act1 (actin)
- abo1 (ATPase histone chaperone Abo1)
- mug165 (protein mug165)
- pst3 (SIN3 family co-repressor, Clr6 and Rpd3L histone deacetylase complex subunit Pst3)
- swd2 (Set1C complex subunit Swd2.1)
- sds3 (Clr6 and Rpd3L histone deacetylase complex subunit Sds3)
- arp42 (SWI/SNF and RSC complex subunit Arp42)
- ssr4 (SWI/SNF and RSC complex subunit Ssr4)
- snf59 (SWI/SNF complex subunit Snf59)
- gcn5 (SAGA complex histone acetyltransferase catalytic subunit Gcn5)
- snf22 (SWI/SNF ATP-dependent chromatin remodeler Snf22)
- spt3 (SAGA complex subunit Spt3)
- sus1 (SAGA complex deubiquitinating submodule subunit, TREX complex subunit Sus1)
- pst1 (Clr6 I prime and Rpd3L histone deacetylase complex subunit Pst1)
- ino80 (chromatin-remodeling ATPase Ino80)
- ies4 (Ino80 complex subunit Ies4)
- sgf73 (SAGA complex deubiquitinating submodule subunit Sgf73)
- bdf1 (Swr1 complex bromodomain subunit Bdf1)
- ssr3 (SWI/SNF and RSC complex subunit Ssr3)
- cph2 (Clr6 histone deacetylase-associated PHD protein-2 Cph2)
- laf1 (clr6 L-associated factor 1 Laf1)
- sfh1 (RSC complex subunit Sfh1)
- hap2 (Ino80 complex subunit)
- snf21 (RSC-type complex ATPase Snf21)
- nts1 (protein Nts1)
- nap1 (histone H2A-H2B chaperone Nap1)
- abo2 (ATPase histone chaperone)
- rsc7 (RSC complex subunit Rsc7)
- sol1 (SWI/SNF complex subunit Sol1)
- set1 (histone H3-K4 methyltransferase Set1)
- ngg1 (SAGA complex subunit Ngg1/Ada3)
- msc1 (Swr1 complex histone demethylase subunit Msc1)
- rsc1 (RSC complex bromodomain subunit Rsc1)
- alp5 (chromatin-remodeling complex subunit Arp4)
- arp5 (Ino80 complex actin-like protein Arp5)
- ubp8 (SAGA complex ubiquitin Ubp8)
- ies6 (Ino80 complex subunit Les6)
- ash2 (Set1C complex and Lid2 complex subunit Ash2-trithorax family)
- iec5 (Ino80 complex subunit Iec5)
- snf30 (SWI/SNF complex subunit Snf30)
- iec1 (Ino80 complex subunit Iec1)
- spt7 (SAGA complex bromodomain subunit Spt7)
- alp13 (Clr6 histone deacetylase complex, chromodomain subunit Alp13/Eaf3)
- ies2 (Ino80 complex subunit Ies2)
- sgf29 (SAGA complex subunit Sgf29)
- yaf9 (NuA4 and Swr1 complex YEATS family subunit Yaf9)
- swc4 (Swr1 complex/NuA4 histone acetyltransferase complex subunit Swc4)
- swc5 (Swr1 complex subunit Swc5)
- rxt2 (Clr6 and Rpd3L histone deacetylase complex subunit Rxt2)
- vps71 (Swr1 complex histone chaperone module subunit Vps71)
- arp8 (Ino80 complex subunit Arp8)
- sdc1 (Set1C complex and Lid2 complex subunit, Dpy-30 domain Sdc1)
- asf1 (histone H3-H4 chaperone Asf1)
- hrp1 (CENP-A chaperone, CHD family Hrp1)
- cti6 (Rpd3L histone deacetylase complex PHD finger subunit Cti6)
- rsc4 (RSC complex bromodomain subunit Rsc4)
- png3 (protein Png3)
- ssr2 (SWI/SNF and RSC complex subunit Ssr2)
- swd1 (Set1C complex subunit Swd1)
- sgf11 (SAGA complex deubiquitinating submodule subunit Sgf11)
- prw1 (histone chaperone, Clr6 and Rpd3L complex subunit Prw1)
- dep1 (Rpd3L histone deacetylase complex subunit, Sds3-like family protein Dep1)
- rxt3 (Clr6 and Rpd3L histone deacetylase complex LCCL domain subunit Rxt3)
- spt8 (SAGA complex subunit Spt8)
- hfi1 (SAGA complex subunit Hfi1/Ada1)
- spt20 (SAGA complex subunit Spt20)
- spf1 (Set1C PHD finger subunit Spf1)
- nht1 (Ino80 complex HMG box subunit Nht1)
- arp9 (SWI/SNF and RSC complex subunit Arp9)
- tra1 (SAGA complex, phosphatidylinositol pseudokinase subunit Tra1)
- rsc58 (RSC complex subunit Rsc58)

GO term: transcription initiation at RNA polymerase II promoter
A transcription initiation process that takes place at a RNA polymerase II gene promoter. Messenger RNAs (mRNA) genes, as well as some non-coding RNAs, are transcribed by RNA polymerase II.
Identifier: GO:0006367
Synonyms: transcription initiation from Pol II promoter; transcription initiation from RNA polymerase II promoter
Parent terms: is a DNA-templated transcription initiation; part of transcription by RNA polymerase II
Child terms with annotated genes: transcriptional start site selection at RNA polymerase II promoter (1); transcription initiation-coupled chromatin remodeling (93); RNA polymerase II preinitiation complex assembly (11)
